CREB5 (Homo sapiens): relations recorded in MSigDB transcription factor motif sets

CREB5 has its expression controlled by ALX1; AR; ATF2; ATF3; CDC5L; CDX2; CEBPA; CEBPD; CEBPG; CRX; FOXA1; FOXD3; FOXF2; FOXJ1; FOXJ2; FOXM1; FOXO4; FOXQ1; GATA1; GATA3; GATA6; GFI1; HAND1; HLF; HNF1A.
CREB5 has its expression controlled by HOXA4; HOXA9; JUN; LEF1; LMO2; MECOM; MEF2A; MEIS1; MYB; MYOG; NFE2L1; NFIL3; NR1H4; PITX2; POU1F1; POU2F1; POU3F2; POU6F1; RUNX1; SPI1; STAT5A; TEF; TRAF4; VSX1; ZEB1.
CREB5 has its expression controlled by ZHX2.